Organism: Mus musculus
Source: miEAA, GO Annotations indirect mature

microRNAs (12):
- mmu-miR-712-5p
- mmu-miR-202-5p
- mmu-miR-150-5p
- mmu-miR-124-5p
- mmu-miR-145a-5p
- mmu-miR-343
- mmu-miR-1a-3p
- mmu-miR-202-3p
- mmu-miR-3473c
- mmu-miR-125b-1-3p
- mmu-miR-133a-3p
- mmu-miR-124-3p

microRNA set: lung smooth muscle development (GO:0061145)
